# 4-aminobutyrate transaminase complex

Organism: Canis lupus familiaris
Source: Gene Ontology annotations
Aspect: cellular component
Evidence codes: IEA electronic annotation

A homodimeric protein complex that possesses 4-aminobutyrate transaminase activity.

Genes annotated directly (1):
- ABAT (4-aminobutyrate aminotransferase): part of, IEA

Identifier: GO:0032144
Synonyms: ABAT complex; GABA transaminase complex; GABA-T complex
Parent terms: is a intracellular protein-containing complex; is a transferase complex
